Organism: Arabidopsis thaliana
Source: Gene Ontology annotations
Aspect: biological process
Evidence codes: IMP mutant phenotype

Genes annotated directly (1):
- AT4G11040 (Protein phosphatase 2C family protein): acts upstream of or within, IMP PMID:25415980

GO term: positive regulation of seed dormancy process
Any process that activates or increases the frequency, rate or extent of seed dormancy process.
Identifier: GO:1902040
Synonyms: up regulation of seed dormancy process; up-regulation of seed dormancy process; upregulation of seed dormancy process
Parent terms: is a positive regulation of developmental process; is a positive regulation of multicellular organismal process; is a regulation of seed dormancy process; is a positive regulation of reproductive process
Regulates: positively regulates seed dormancy process
